Organism: Drosophila melanogaster
Source: FlyEnrichr library GO Biological Process 2018
Set type: genes annotated to a Gene Ontology biological process

Genes (26):
- Afti (Aftiphilin)
- Alk (Anaplastic lymphoma kinase)
- AP-1sigma (Adaptor Protein complex 1, sigma subunit)
- Atx2 (Ataxin-2)
- CG5921 (uncharacterized protein)
- crb (crumbs)
- Dab (Disabled)
- dac (dachshund)
- DCTN1-p150 (Dynactin 1, p150 subunit)
- Doa (Darkener of apricot)
- eya (eyes absent)
- jeb (jelly belly)
- klar (klarsicht)
- lilli (lilliputian)
- Moe (Moesin)
- oc (ocelliless)
- Pph13 (PvuII-PstI homology 13)
- rg (rugose)
- rno (rhinoceros)
- sens (senseless)
- Smyd4-1 (SET and MYND domain containing, class 4, member 1)
- Smyd4-2 (SET and MYND domain containing, class 4, member 2)
- Smyd4-3 (SET and MYND domain containing, class 4, member 3)
- Smyd4-4 (SET and MYND domain containing, class 4, member 4)
- Ten-m (Tenascin major)
- yrt (yurt)

Gene list: eye photoreceptor cell development (GO:0042462)
